Organism: Rattus norvegicus
Source: Rat Genome Database disease ontology annotations
Evidence codes: ISO sequence orthology

Genes annotated directly (1):
- Csf3r (colony stimulating factor 3 receptor): ISO PMID:9639496

Disease: Severe Chronic Neutropenia
Identifier: DOID:9001473
Synonyms: benign familial leukopenia; chronic familial neutropenia
Parent terms: is a neutropenia
